# aniridia 1

Organism: Xenopus laevis
Source: Alliance of Genome Resources disease annotations
Evidence codes: IEA electronic annotation

An aniridia that has material basis in heterozygous mutation in the PAX6 gene on chromosome 11p13. Additional ocular anomalies are also common.

Associated genes (2):
- pax6.L (paired box 6 L homeolog): implicated via orthology, IEA based on PAX6 (Hsa)
- pax6.S (paired box 6 S homeolog): implicated via orthology, IEA based on PAX6 (Hsa)

Identifier: DOID:0070532
Synonyms: AN1; cataracts, congenital, with late-onset corneal dystrophy
Parent terms: is a autosomal dominant disease; is a aniridia; is a corneal dystrophy; is a cataract
